Organism: Homo sapiens
Source: ChEA3 tissue library, cervix
Content: genes co-expressed with the factor in samples of this tissue

Co-expressed genes (300):
AC073065.3, PLEKHD1, FBXW10, HYPK, DNTTIP2, ZNF394, ZNF347, ZNF143, CTRC, CATSPERG, SLC25A21, RILPL2, GNG7, TMEM212, ELF2, INPP5D, DNAJC7, LLPH, DRC9, AFG2A, RP11-512N21.1, CA14, PIPOX, EFCAB12, C18orf32,
SLA2, ARHGAP30, TTC7B, RPL3L, LEAP2, C1orf56, RP1L1, NME6, SLC51A, CLDN10, RP11-44F14.1, KCNJ5, TRIM73, ZNF788P, ISY1, KIAA2012, CABP4, DNAH17, LCMT2, CFAP221, MSR1, ZNF426, SLC2A14, COA8, IRAK2,
DNAAF1, SERPINA10, ASB18, GLB1L3, ST8SIA5, TCF7, RPS15AP11, TET2, SEMA4D, UNC13C, ZNF563, TTLL9, CCDC38, SYS1, RPL21P121, FAM151B, C2orf81, TRPM3, PCDHB13, OPRD1, UEVLD, ZNF490, BEST1, C12orf76, ZNF597,
ZNF382, HMGCL, MIP, ZNF549, CAMK4, COQ10B, EIF4E, MECOM, OTOA, FFAR1, KLHL6, SLC7A7, OR7D2, P2RX5-TAX1BP3, OR7E94P, GSTO2, VPS35L, EIF1AD, C10orf55, SAG, ITK, RP11-422P24.9, HAP1, RP11-60C6.8, RFTN2,
ELOC, NTRK1, LAT2, SRP19, AC092066.6, CCSER1, AKR7L, MYT1L, EYA3, MTF1, RP11-346I3.2, CYB5R4, SAP30BP, PPP5D1P, IGHVII-30-43, OR7E18P, AP4S1, ZBP1, AIG1, WSCD1, STOML1, DPEP2, LRRC57, LHFPL5, ZNF669,
ZNF793, UBE2B, SLC14A2, SLC35E3, F2RL3, NPFFR1, SDF2, NFKBIE, RINL, RIT1, GTF2IRD2, PHACTR3, PATL2, TMEM145, REL, TPH2, SPATA32, ABCC6, CYTH1, KLB, SENP3-EIF4A1, CYP27C1, THAP2, PARP8, HIGD1AP5,
TRPS1, CFAP74, SBK1, ABLIM2, BTBD19, VAV1, HLA-F, CHRDL2, RP11-1348G14.1, CDKAL1, C3orf62, ADGRE2, AC019206.1, KIRREL3, CAND2, AKNAD1, MTRNR2L10, SCN3B, TPRXL, ZC3H8, AC073072.1, TTC21A, KCNJ14, NIM1K, FMC1,
ALG11, SPIB, AOX2P, CNTRL, MOCS3, AC083855.5, PRKY, RP11-382D8.5, PABPC1P3, COX6CP11, KCNJ6, CD36, USHBP1, RBM48, ZNF701, ARHGAP15, RRN3P1, TLL2, NCF1, RNF157, ETFBKMT, LYRM2, SAR1B, ZNF665, LRTOMT,
C12orf57, RP11-481K16.2, GLB1L, CTC-281F24.3, SMIM7, ZNF814, JMJD6, MRPL57, FAM177A1, H2AC1, ZNF620, ITGAE, STK33P1, RP11-430L17.1, MBP, FCRL2, CREM, ZNF713, CD28, LEKR1, KRABD2, GPN2, RP11-147B8.4, ZNF843, SLC13A5,
ILDR2, CEP44, ICAM4, RAB11FIP4, SCNM1, OR7E23P, IL6, MTERF4, NMNAT1, IL3RA, RP11-286N22.8, HAMP, ACSBG1, LIPT1, SLC9A4, SCAND2P, ZNF844, SNX22, NECAP2, USP8, MAP3K13, ARL10, RPS6P20, BNIPL, RBM7,
BCL2L14, RP11-760D2.12, RPP14, TTLL13, MTND4P30, CEP135, MORN4, MLLT11, SPN, NAP1L4P1, RABGEF1, IL15, CCDC81, XPNPEP3, FAM221A, RP11-139K1.2, AQP2, RP11-864G5.7, GCNT7, SORCS1, GRM7, LDLRAD4, ISG20L2, RP11-408I18.9, OAZ3,
RP11-169L17.3, SHLD3, RMC1, DUSP4, PRSS27, PRKCE, NUAK2, SF3A3P2, TNFRSF9, HPR, ZNF547, AC004980.9, ITGB1BP2, MCCD1, AC078974.2, SPDYE22P, CYB5A, INO80C, C9orf85, FCGR1BP, SH2D2A, CCL22, GPR155, TRAF3, DGKB

Transcription factor: GMEB1 (glucocorticoid modulatory element binding protein 1)
